microRNA set: TORC2 signaling (GO:0038203)
Species: Homo sapiens
Database: miEAA, GO Annotations indirect mature

microRNAs (140):
hsa-let-7c-5p, hsa-miR-122-5p, hsa-miR-1245a, hsa-miR-1250-3p, hsa-miR-1275, hsa-miR-128-3p, hsa-miR-1285-5p, hsa-miR-129-5p, hsa-miR-1292-5p, hsa-miR-1304-3p, hsa-miR-133a-3p, hsa-miR-133b, hsa-miR-142-3p, hsa-miR-148a-5p, hsa-miR-149-3p, hsa-miR-150-5p, hsa-miR-153-5p, hsa-miR-155-5p, hsa-miR-16-5p, hsa-miR-18a-5p, hsa-miR-1915-3p, hsa-miR-1976, hsa-miR-202-5p, hsa-miR-204-5p, hsa-miR-211-5p,
hsa-miR-2116-3p, hsa-miR-2116-5p, hsa-miR-216a-5p, hsa-miR-218-5p, hsa-miR-22-5p, hsa-miR-25-5p, hsa-miR-26b-5p, hsa-miR-27a-3p, hsa-miR-27b-3p, hsa-miR-27b-5p, hsa-miR-302b-5p, hsa-miR-302d-5p, hsa-miR-31-3p, hsa-miR-3124-3p, hsa-miR-3125, hsa-miR-3135b, hsa-miR-3160-5p, hsa-miR-335-5p, hsa-miR-337-3p, hsa-miR-34a-5p, hsa-miR-362-5p, hsa-miR-3652, hsa-miR-3672, hsa-miR-3685, hsa-miR-375-3p,
hsa-miR-377-5p, hsa-miR-384, hsa-miR-3916, hsa-miR-3927-5p, hsa-miR-4273, hsa-miR-4279, hsa-miR-4287, hsa-miR-4313, hsa-miR-4430, hsa-miR-4447, hsa-miR-4472, hsa-miR-4499, hsa-miR-4525, hsa-miR-4537, hsa-miR-455-3p, hsa-miR-4665-5p, hsa-miR-4677-5p, hsa-miR-4685-3p, hsa-miR-4695-3p, hsa-miR-4695-5p, hsa-miR-4713-5p, hsa-miR-4722-3p, hsa-miR-4723-5p, hsa-miR-4726-3p, hsa-miR-4728-5p,
hsa-miR-4772-3p, hsa-miR-498-5p, hsa-miR-5002-5p, hsa-miR-500b-5p, hsa-miR-5010-5p, hsa-miR-502-5p, hsa-miR-504-3p, hsa-miR-510-3p, hsa-miR-5187-3p, hsa-miR-5193, hsa-miR-532-3p, hsa-miR-541-3p, hsa-miR-5571-5p, hsa-miR-5584-3p, hsa-miR-5587-5p, hsa-miR-5698, hsa-miR-6086, hsa-miR-625-5p, hsa-miR-6499-3p, hsa-miR-6509-5p, hsa-miR-6516-5p, hsa-miR-654-5p, hsa-miR-658, hsa-miR-665, hsa-miR-6727-3p,
hsa-miR-6732-5p, hsa-miR-6736-3p, hsa-miR-6739-3p, hsa-miR-6747-3p, hsa-miR-6747-5p, hsa-miR-6752-5p, hsa-miR-6764-5p, hsa-miR-6769a-5p, hsa-miR-6769b-5p, hsa-miR-6780a-3p, hsa-miR-6785-5p, hsa-miR-6787-3p, hsa-miR-6791-3p, hsa-miR-6825-5p, hsa-miR-6829-3p, hsa-miR-6832-3p, hsa-miR-6840-3p, hsa-miR-6841-5p, hsa-miR-6842-5p, hsa-miR-6844, hsa-miR-6859-5p, hsa-miR-6864-3p, hsa-miR-6870-5p, hsa-miR-6881-3p, hsa-miR-6883-5p,
hsa-miR-6887-3p, hsa-miR-6890-3p, hsa-miR-7110-5p, hsa-miR-7111-3p, hsa-miR-7111-5p, hsa-miR-7156-5p, hsa-miR-8055, hsa-miR-8062, hsa-miR-8069, hsa-miR-8079, hsa-miR-873-3p, hsa-miR-877-3p, hsa-miR-9-5p, hsa-miR-92a-2-5p, hsa-miR-92b-3p
